Organism: Homo sapiens
Source: Probes & Drugs

Targets (5):
- MMP1 (matrix metallopeptidase 1): biochemical pActivity 5.6
- MMP2 (matrix metallopeptidase 2): biochemical pActivity 5.09
- MMP3 (matrix metallopeptidase 3): biochemical pActivity 4.87
- MMP8 (matrix metallopeptidase 8): biochemical pActivity 7.77
- MMP9 (matrix metallopeptidase 9): biochemical pActivity 5.18

Compound: PD086282
